Organism: Mus musculus
Source: TISSUES (Jensen lab), knowledge channel; confidence from 1 to 5
Aspect: BrendaTissueOBO

Genes annotated directly: confidence 4, UniProtKB-RC (8):
Ldlrap1, Crem, Xrcc6, Gdpd2, Fbxo4, Lypla1, Senp2, Tsc22d1

Term: osteoblast
A cell from which bone develops; a bone-forming cell.
Identifier: BTO:0001593
Parent terms: is a osteogenic cell; part of bone
